GO term: negative regulation of transcription elongation by RNA polymerase II
Species: Gallus gallus
Database: Gene Ontology annotations
Description: Any process that stops, prevents, or reduces the frequency, rate or extent of transcription elongation, the extension of an RNA molecule after transcription initiation and promoter clearance by the addition of ribonucleotides, catalyzed by RNA polymerase II.
Identifier: GO:0034244
Synonyms: negative regulation of RNA elongation from RNA polymerase II promoter; negative regulation of transcription elongation from RNA polymerase II promoter
Parent terms: is a negative regulation of DNA-templated transcription, elongation; is a regulation of transcription elongation by RNA polymerase II
Regulates: negatively regulates transcription elongation by RNA polymerase II
Aspect: biological process
Evidence codes: IBA biological aspect of ancestor; IEA electronic annotation

Genes annotated directly (2):
- NELFA (negative elongation factor complex member A): involved in, IBA; IEA
- NELFE (negative elongation factor complex member E): involved in, IBA; IEA

Genes annotated directly: involved in, IEA (7):
HEXIM1 HNRNPU PARP1 PPP1CA RECQL5 RNF168 RNF8
